negative regulation of CD4-positive, alpha-beta T cell proliferation
Mus musculus, Gene Ontology annotations

Any process that stops, prevents or reduces the frequency, rate or extent of CD4-positive, alpha-beta T cell proliferation.

Identifier: GO:2000562
Parent terms: is a negative regulation of alpha-beta T cell proliferation; is a negative regulation of CD4-positive, alpha-beta T cell activation; is a regulation of CD4-positive, alpha-beta T cell proliferation
Regulates: negatively regulates CD4-positive, alpha-beta T cell proliferation
Aspect: biological process
Evidence codes: IBA biological aspect of ancestor; IDA direct assay; IEA electronic annotation; IMP mutant phenotype; ISO sequence orthology; ISS sequence or structural similarity

Genes annotated directly (8):
- Arg2 (arginase type II): involved in, IMP PMID:25009204
- Cd274 (CD274 antigen): involved in, IEA; ISO
- Cd44 (CD44 antigen): involved in, IMP PMID:25065622
- Lgals9 (lectin, galactose binding, soluble 9): involved in, IMP (occurs in spleen; occurs in gastrointestinal system lamina propria; occurs in regulatory T cell) PMID:25065622; IBA
- Tarm1 (T cell-interacting, activating receptor on myeloid cells 1): involved in, IDA PMID:26311901; IBA
- Twsg1 (twisted gastrulation BMP signaling modulator 1): involved in, IEA; ISO
- Vsir (V-set immunoregulatory receptor): acts upstream of or within, IDA PMID:21383057 | involved in, ISO
- Xcl1 (chemokine (C motif) ligand 1): involved in, ISS
